Organism: Bos taurus
Source: Gene Ontology annotations
Aspect: molecular function
Evidence codes: IBA biological aspect of ancestor; ISS sequence or structural similarity

Genes annotated directly (2):
- AKR1D1 (aldo-keto reductase family 1 member D1): enables, IBA
- AKR1C3: enables, IBA

Shown not to apply (1):
- HSDL1: enables, ISS

Further genes annotated to more specific terms (28):
- 20ALPHA-HSD
- AKR1C4
- DHRS11
- DHRS4
- DHRS9
- HSD11B1
- HSD11B1L
- HSD11B2
- HSD17B1
- HSD17B10
- HSD17B11
- HSD17B12
- HSD17B13
- HSD17B3
- HSD17B4
- HSD17B6
- HSD17B7
- HSD17B8
- HSD3B1
- LOC132342107
- LOC506594 (prostaglandin F synthase 1-like)
- LOC508455 (estradiol 17-beta-dehydrogenase 12-like)
- NSDHL
- RDH5
- RDH8
- SRD5A1
- SRD5A2
- SRD5A3

GO term: steroid dehydrogenase activity
Catalysis of an oxidation-reduction (redox) reaction in which one substrate is a sterol derivative.
Identifier: GO:0016229
Parent terms: is a oxidoreductase activity
Child terms with annotated genes: steroid dehydrogenase activity, acting on the CH-OH group of donors, NAD or NADP as acceptor (26); steroid dehydrogenase activity, acting on the CH-CH group of donors (3)
